Disease: sinusitis
Species: Danio rerio
Database: Alliance of Genome Resources disease annotations
Description: A paranasal sinus disease involving inflammation of the paranasal sinuses resulting from bacterial, fungal, viral infection, allergic or autoimmune issues. Symptoms can include fever, weakness, fatigue, cough and congestion. There may also be mucus drainage in the back of the throat, called postnasal drip.
Identifier: DOID:0050127
Synonyms: Sinusitides
Parent terms: is a paranasal sinus disease; is a Inflammation; is a Respiratory Tract Infections
Child terms with annotated genes: maxillary sinusitis (1); ethmoid sinusitis (2)
Evidence codes: IEA electronic annotation

Associated genes (27):
- il1b (interleukin 1, beta): marker via orthology, IEA based on IL1B (Hsa)
- muc5d (mucin 5d): marker via orthology, IEA based on MUC5B (Hsa)
- ccl35.2 (chemokine (C-C motif) ligand 35, duplicate 2): marker via orthology, IEA based on CCL4 (Hsa)
- il13 (interleukin 13): implicated via orthology, IEA based on IL13 (Hsa)
- ltc4s (leukotriene C4 synthase): implicated via orthology, IEA based on LTC4S (Hsa)
- plaub (plasminogen activator, urokinase b): marker via orthology, IEA based on PLAU (Hsa)
- pdgfbb (platelet derived growth factor subunit Bb): marker via orthology, IEA based on PDGFB (Hsa)
- chia.5 (chitinase, acidic.5): marker via orthology, IEA based on CHIA (Hsa)
- pdgfba (platelet derived growth factor subunit Ba): marker via orthology, IEA based on PDGFB (Hsa)
- tnfb (tumor necrosis factor b (TNF superfamily, member 2)): implicated via orthology, IEA based on LTA (Hsa)
- tlr2 (toll-like receptor 2): marker via orthology, IEA based on TLR2 (Hsa)
- chia.4 (chitinase, acidic.4): marker via orthology, IEA based on CHIA (Hsa)
- nr3c1 (nuclear receptor subfamily 3, group C, member 1 (glucocorticoid receptor)): marker via orthology, IEA based on NR3C1 (Hsa)
- plaua (plasminogen activator, urokinase a): marker via orthology, IEA based on PLAU (Hsa)
- tlr9 (toll-like receptor 9): marker via orthology, IEA based on TLR9 (Hsa)
- cftr (CF transmembrane conductance regulator): implicated via orthology, IEA based on CFTR (Hsa)
- chia.2 (chitinase, acidic.2): marker via orthology, IEA based on CHIA (Hsa)
- cfbl (complement factor b, like): marker via orthology, IEA based on CFB (Hsa)
- ccl35.1 (chemokine (C-C motif) ligand 35, duplicate 1): marker via orthology, IEA based on CCL4 (Hsa)
- mmp9 (matrix metallopeptidase 9): marker via orthology, IEA based on MMP9 (Hsa)
- chia.3 (chitinase, acidic.3): marker via orthology, IEA based on CHIA (Hsa)
- lta (lymphotoxin alpha (TNF superfamily, member 1)): implicated via orthology, IEA based on LTA (Hsa)
- mbl2 (mannose binding lectin 2): marker via orthology, IEA based on SFTPD (Hsa)
- tlr4ba (toll-like receptor 4b, duplicate a): marker via orthology, IEA based on TLR4 (Hsa)
- tnfa (tumor necrosis factor a (TNF superfamily, member 2)): implicated via orthology, IEA based on LTA (Hsa)
- cfb (complement factor B): marker via orthology, IEA based on CFB (Hsa)
- bfb (complement component bfb): marker via orthology, IEA based on CFB (Hsa)

Further genes annotated to more specific terms (3):
ccl38.1, ccl38.6, irak4
